GO term: peptide-N4-(N-acetyl-beta-glucosaminyl)asparagine amidase activity
Species: Xenopus tropicalis
Database: Gene Ontology annotations
Description: Catalysis of the reaction: 4-N-(N-acetyl-D-glucosaminyl)-protein + H2O = N-acetyl-beta-D-glucosaminylamine + peptide L-aspartate. This reaction is the hydrolysis of an N4-(acetyl-beta-D-glucosaminyl)asparagine residue in which the N-acetyl-D-glucosamine residue may be further glycosylated, to yield a (substituted) N-acetyl-beta-D-glucosaminylamine and the peptide containing an aspartic residue.
Identifier: GO:0000224
Synonyms: PNGase
Parent terms: is a hydrolase activity, acting on carbon-nitrogen (but not peptide) bonds, in linear amides
Aspect: molecular function
Evidence codes: IBA biological aspect of ancestor; IEA electronic annotation

Genes annotated directly (1):
- ngly1 (N-glycanase 1): enables, IEA; IBA
